Organism: Homo sapiens
Source: miEAA, miRPathDB GO Biological process mature

microRNAs (20):
hsa-miR-106b-3p hsa-miR-1179 hsa-miR-1185-1-3p hsa-miR-1185-2-3p hsa-miR-125a-5p hsa-miR-126-3p hsa-miR-184 hsa-miR-187-3p hsa-miR-199a-3p hsa-miR-200c-3p hsa-miR-203a-3p hsa-miR-206 hsa-miR-22-3p hsa-miR-30c-5p hsa-miR-3177-3p hsa-miR-339-3p hsa-miR-425-3p hsa-miR-4761-3p hsa-miR-518c-3p hsa-miR-9-3p

microRNA set: monosaccharide metabolic process
